# PMC8168563-supp Gad.348295.121 Supplemental Table S2.xlsx-GSEA ASCL1 ChIP Targets-ASCL1 ChIP Targets Conserved In Mose SCLC And Human SCLC Models ASCL1

Organism: Homo sapiens
Source: Enrichr library Rummagene transcription factors
Set type: gene sets mined from supplementary tables of open-access papers
Resource: https://rummagene.com/

Genes (141):
CEP112, ATP2A3, SMOC2, FBXW7, ZDHHC14, SYT1, SCGB1A1, HES1, PKIB, CXCL14, KLHL41, MAP6, GRM2, BRSK2, GRP, SERGEF, PROM1, TMEM80, EFHD2, MYCL, SPINT2, ASCL1, MYCLP1, ESPN, ADAMTSL2,
DMPK, HS3ST6, ZNF706, MYO5B, DNER, KCNC1, PTPRU, FAM174A, CLIC6, ICA1, FAAH, DDC, GNAO1, TMEM184A, RASD1, APLP2, FOXA2, RPH3AL, TBC1D8, DNAJC1, TMEM45B, NOL4, KRT18, LFNG, CRY1,
NKX2-1, CHGA, RBPJ, LY6H, PTPRN2, ABTB3, PGS1, SKAP1, SCG2, KRT8, PGBD5, SYT7, SEC14L1, ALCAM, TOX3, WSCD1, ST14, WWC1, BRINP1, ID2, MAP7, FUT1, CLDN3, ARL4A, ERO1B,
SLC35D3, WFDC2, TMEM181, ETS2, ANKRD37, QSOX2, SOX2, SOX1, INSM1, KCNH2, INPPL1, HRH3, RTN1, DTX1, GOLGA7B, SHROOM3, TOX, SELENOW, RAB3B, RGS7, SCG3, CACNA1A, RPTOR, DLL4, CDH1,
MUC20, MYO1D, NUCB2, BAMBI, CALML3, CER1, GADD45G, JAG2, TRIM3, EXTL3, TTC39A, RET, CXCR4, DPP6, ITGB1, CELF3, RAB17, ST8SIA3, WSB2, LARGE2, SHISA2, IGFBP5, LRP11, FGF14, FOXJ1,
EPB41, SEM1, BIK, SACK1H, CELF4, CALCA, ELMO1, BTBD17, DLL3, GFI1, SNAP25, NRXN1, SMPD3, CADM1, SYT13, GCA

Study: PMC8168563
